Organism: Homo sapiens
Source: Harmonizome dataset HMDB Metabolites of Enzymes
Set type: metabolite
Association: protein-metabolite associations by manual literature curation
Measurement: association by literature curation

Genes (69):
- A4GALT (alpha 1,4-galactosyltransferase (P1PK blood group))
- ABCA7 (ATP binding cassette subfamily A member 7)
- ACER1 (alkaline ceramidase 1)
- ACER2 (alkaline ceramidase 2)
- ASAH1 (N-acylsphingosine amidohydrolase 1)
- ASAH2 (N-acylsphingosine amidohydrolase 2)
- ASAH2B (N-acylsphingosine amidohydrolase 2B)
- B3GALT5 (beta-1,3-galactosyltransferase 5)
- B3GNT5 (UDP-GlcNAc:betaGal beta-1,3-N-acetylglucosaminyltransferase 5)
- B4GALNT1 (beta-1,4-N-acetyl-galactosaminyltransferase 1)
- B4GALT6 (beta-1,4-galactosyltransferase 6)
- CD1A (CD1a molecule)
- CD1B (CD1b molecule)
- CD1C (CD1c molecule)
- CD1D (CD1d molecule)
- CD1E (CD1e molecule)
- CERS1 (ceramide synthase 1)
- CERS5 (ceramide synthase 5)
- CERT1 (ceramide transporter 1)
- CPTP (ceramide-1-phosphate transfer protein)
- ENPP7 (ectonucleotide pyrophosphatase/phosphodiesterase 7)
- GALC (galactosylceramidase)
- GBA1 (glucosylceramidase beta 1)
- GBA2 (glucosylceramidase beta 2)
- GBGT1 (globoside alpha-1,3-N-acetylgalactosaminyltransferase 1 (FORS blood group))
- GLA (galactosidase alpha)
- GLB1 (galactosidase beta 1)
- GLTP (glycolipid transfer protein)
- GLTPD2 (glycolipid transfer protein domain containing 2)
- GM2A (ganglioside GM2 activator)
- GPAA1 (glycosylphosphatidylinositol anchor attachment 1)
- HEXA (hexosaminidase subunit alpha)
- HEXB (hexosaminidase subunit beta)
- KLRB1 (killer cell lectin like receptor B1)
- LBP (lipopolysaccharide binding protein)
- LCT (lactase)
- NEU1 (neuraminidase 1)
- NEU2 (neuraminidase 2)
- NEU4 (neuraminidase 4)
- NPC2 (NPC intracellular cholesterol transporter 2)
- PIGA (phosphatidylinositol glycan anchor biosynthesis class A)
- PIGB (phosphatidylinositol glycan anchor biosynthesis class B)
- PIGC (phosphatidylinositol glycan anchor biosynthesis class C)
- PIGF (phosphatidylinositol glycan anchor biosynthesis class F)
- PIGG (phosphatidylinositol glycan anchor biosynthesis class G (EMM blood group))
- PIGH (phosphatidylinositol glycan anchor biosynthesis class H)
- PIGK (phosphatidylinositol glycan anchor biosynthesis class K)
- PIGL (phosphatidylinositol glycan anchor biosynthesis class L)
- PIGM (phosphatidylinositol glycan anchor biosynthesis class M)
- PIGN (phosphatidylinositol glycan anchor biosynthesis class N)
- PIGO (phosphatidylinositol glycan anchor biosynthesis class O)
- PIGP (phosphatidylinositol glycan anchor biosynthesis class P)
- PIGQ (phosphatidylinositol glycan anchor biosynthesis class Q)
- PIGS (phosphatidylinositol glycan anchor biosynthesis class S)
- PIGT (phosphatidylinositol glycan anchor biosynthesis class T)
- PIGU (phosphatidylinositol glycan anchor biosynthesis class U)
- PIGV (phosphatidylinositol glycan anchor biosynthesis class V)
- PIGW (phosphatidylinositol glycan anchor biosynthesis class W)
- PIGX (phosphatidylinositol glycan anchor biosynthesis class X)
- PIGY (phosphatidylinositol glycan anchor biosynthesis class Y)
- PIGZ (phosphatidylinositol glycan anchor biosynthesis class Z (Gwada blood group))
- PLEKHA8 (pleckstrin homology domain containing A8)
- PLEKHA8P1 (pleckstrin homology domain containing A8 pseudogene 1)
- SMPD1 (sphingomyelin phosphodiesterase 1)
- SMPD2 (sphingomyelin phosphodiesterase 2)
- SMPD3 (sphingomyelin phosphodiesterase 3)
- SMPD4 (sphingomyelin phosphodiesterase 4)
- ST3GAL5 (ST3 beta-galactoside alpha-2,3-sialyltransferase 5)
- UGCG (UDP-glucose ceramide glucosyltransferase)

Set: Lactosylceramide (d18:1/25:0)
Link: http://www.hmdb.ca/metabolites/HMDB04876
